Organism: Rattus norvegicus
Source: Rat Genome Database disease ontology annotations
Evidence codes: ISO sequence orthology

Genes annotated directly (2):
- Lgi4 (leucine-rich repeat LGI family, member 4): ISO from ClinVar PMID:25741868
- Ergic1 (endoplasmic reticulum-golgi intermediate compartment 1): ISO from CTD; ISO from OMIM; ISO from ClinVar PMID:25741868

Disease: neurogenic-type arthrogryposis multiplex congenita-2
An arthrogryposis multiplex congenita that is characterized by congenital contractures at the elbows and knees, myopathy, absence of muscle spindles, congenital heart disease and spinal motor neuron depletion, and has material basis in autosomal recessive inheritance of homozygous mutation in the endoplasmic reticulum-golgi intermediate compartment protein 1 gene (ERGIC1) on chromosome region 5q35.
Identifier: DOID:0090124
Synonyms: AMC2; AMCN; AMC, neurogenic type; arthrogryposis multiplex congenita neurogenic type; neurogenic arthrogryposis multiplex congenita; neurogenic arthrogryposis multiplex congenita 2
Parent terms: is a arthrogryposis multiplex congenita
